Disease: drug allergy
Species: Mus musculus
Database: Rat Genome Database disease ontology annotations
Description: An allergic disease that is triggered by a drug.
Identifier: DOID:0060500
Synonyms: Drug Allergies; Drug Hypersensitivities; Drug Hypersensitivity
Parent terms: is a allergic disease; is a Drug-Related Side Effects and Adverse Reactions
Child terms with annotated genes: aspirin allergy (1); poor metabolism of thiopurines (2); aspirin-induced respiratory disease (25); Drug Eruptions (80)
Evidence codes: EXP inferred from experiment; ISO sequence orthology

Genes annotated directly (41):
- Grin2b (glutamate receptor, ionotropic, NMDA2B (epsilon 2)): ISO from ClinVar PMID:25741868
- Tac1 (tachykinin 1): ISO from CTD PMID:21233199
- Nat2 (N-acetyltransferase 2 (arylamine N-acetyltransferase)): ISO from CTD PMID:20485159
- Gstt1 (glutathione S-transferase, theta 1): susceptibility, ISO PMID:11007341
- Hspa1a (heat shock protein family A (Hsp70) member 1A): ISO from CTD PMID:16538175
- Ptgs1 (prostaglandin-endoperoxide synthase 1): ISO from CTD PMID:17508966
- Tbxas1 (thromboxane A synthase 1, platelet): ISO from CTD PMID:21449675
- H2-M2 (histocompatibility 2, M region locus 2): ISO from CTD PMID:11943262
- Cysltr2 (cysteinyl leukotriene receptor 2): ISO from CTD PMID:15970796
- Dyrk1a (dual-specificity tyrosine phosphorylation regulated kinase 1a): ISO from ClinVar PMID:25741868
- Adora2a (adenosine A2a receptor): ISO from CTD PMID:19019667
- Ltc4s (leukotriene C4 synthase): ISO from CTD PMID:16433794
- Gzmb (granzyme B): ISO from CTD PMID:19706026
- Fcer1g (Fc receptor, IgE, high affinity I, gamma polypeptide): ISO from CTD PMID:18534082
- Ccl11 (C-C motif chemokine ligand 11): ISO from CTD PMID:14616128
- Abcc2 (ATP-binding cassette, sub-family C member 2): ISO from CTD PMID:20216337
- Il10 (interleukin 10): ISO from CTD PMID:19222424
- Gstp1 (glutathione S-transferase, pi 1): ISO from CTD PMID:20485159 | susceptibility, ISO PMID:16297214
- Tnfrsf10b (tumor necrosis factor receptor superfamily, member 10b): ISO from CTD PMID:19652058
- H2-Eb1 (histocompatibility 2, class II antigen E beta): ISO from CTD PMID:20485159
- Hnmt (histamine N-methyltransferase): ISO from CTD PMID:20485159
- Hspa1l (heat shock protein 1-like): ISO from CTD PMID:16538175
- Ace (angiotensin I converting enzyme): ISO from CTD PMID:18727619
- Fasl (Fas ligand): ISO from CTD PMID:19706026
- Hivep2 (human immunodeficiency virus type I enhancer binding protein 2): ISO from ClinVar PMID:28492532
- Scn2a (sodium channel, voltage-gated, type II, alpha): ISO from ClinVar PMID:18414213
- Postn (periostin, osteoblast specific factor): ISO from CTD PMID:18391768
- Nlrp3 (NLR family, pyrin domain containing 3): ISO from CTD PMID:19767079
- Cyp2c65 (cytochrome P450, family 2, subfamily c, polypeptide 65): ISO from CTD PMID:20485159
- Ccl24 (C-C motif chemokine ligand 24): ISO from CTD PMID:14616128
- Ms4a2 (membrane-spanning 4-domains, subfamily A, member 2): ISO from CTD PMID:16839402
- Adora1 (adenosine A1 receptor): ISO from CTD PMID:19019667
- Il13 (interleukin 13): ISO from CTD PMID:20485159
- Il4ra (interleukin 4 receptor, alpha): EXP from CTD PMID:20485159
- Gstm1 (glutathione S-transferase, mu 1): ISO from CTD PMID:20485159 | susceptibility, ISO PMID:11007341
- Cysltr1 (cysteinyl leukotriene receptor 1): ISO from CTD PMID:16630147
- Il4 (interleukin 4): ISO from CTD PMID:15867870
- Tnf (tumor necrosis factor): ISO from CTD PMID:11294926
- Fcer1a (Fc receptor, IgE, high affinity I, alpha polypeptide): ISO from CTD PMID:17125826
- Il2 (interleukin 2): ISO PMID:1549655
- Ptger3 (prostaglandin E receptor 3 (subtype EP3)): ISO from CTD PMID:20587336

Further genes annotated to more specific terms (86):
H2-Ab1, Vdr, Orm2, Mif, Ccr3, Spink5, Ep300, Cfhr1, H2-Q4, Vwf, Fbxo6, Hspa1b, Cul1, Cops5, Ptgdr2, Clu, Kng1, Derl1, Rbx1, Alb, Il1rn, Elmo1, Cav1, Pros1, C1qb,
Mpo, C1qc, Ifna2, Psmc5, Tap2, Nedd4, Ptgs2, Nudt15, Cul4a, Ttr, Il17a, Cyp2c38, Ptgis, Apoc2, Lbp, C4b, Psmb8, Cfp, Ptger2, Celf2, Alox5, Mthfr, Rb1, Cyp2c66, Nucb1,
Parp1, Apoa1, Cyp1a1, Lta, Csf3, H2-Aa, Rela, Vcp, Ctnnb1, Crp, Fancc, Tnfrsf13b, Nfkbiz, Il1b, H2-Q1, Cacng6, Ptger4, Ifng, Tpmt, C3, Kdr, Tbx21, Tbxa2r, Bdnf, Mir18,
Apoc3, Lrg1, Cyp2e1, Cfb, Orm1, Apcs, Nos2, C1qa, Pml, Ptgir, Il18
